Organism: Homo sapiens
Source: ChEA3, ARCHS4 co-expression library
Content: the 300 genes whose expression follows the factor's most closely across public RNA-seq samples

Co-expressed genes (300):
FBXL19, SCRIB, DVL1, NACC1, GIPC1, CENPB, TRAF7, NELFB, TRIM28, SCAF1, LZTS2, ERF, MAZ, SLC4A2, ZNF598, SLC2A4RG, INTS1, TAOK2, ZNF358, DAPK3, ZNF768, AP1S1, PRKCSH, SH3GL1, ATN1,
AKT1S1, CLUH, U2AF2, CEP170B, BCAR1, LMNB2, PPP1R14B, NEURL4, CDC42BPB, FSCN1, ARFGAP1, VARS1, PTPA, ATAD3A, CNOT12, B4GALT2, PIK3R2, MTA1, UBE2M, NECTIN2, STRN4, EEF2, PES1, EPHB4, PLXNB2,
USP5, BAG6, HDGF, ZNF787, INPPL1, PTMS, NR2F6, SMG5, AKT1, BTBD2, IRAK1, SLC25A10, CARM1, GNB2, PRR12, UBA1, SIX5, POLRMT, MAP2K2, PRRC2A, ZNF512B, CPSF1, PSMD3, ZNF219, TMEM259,
MGAT4B, CDC42EP1, CDK16, TELO2, BOP1, ADAM15, ZC3H7B, EIF4G1, IRF2BP1, KIF1C, TMEM132A, SACK1H, PTOV1, PPP1R16A, CHPF, LRP3, LRFN4, RNF40, TRIP6, LONP1, NIBAN2, MLLT1, NFE2L1, PRPF19, NCLN,
GPC1, AP3D1, ZDHHC8, RECQL4, PLCB3, NOC2L, LRRC59, PTPN23, PPP1R26, RNF187, YKT6, RANGAP1, GANAB, INF2, WIZ, PYCR1, NCOR2, ARHGAP39, REPIN1, CASKIN2, SDF4, GTF3C1, SLC52A2, OPLAH, DUS1L,
THOP1, ARHGDIA, RAB1B, MOGS, ABL1, CORO1B, SREBF1, DAB2IP, SELENON, FKBP10, FBRSL1, APH1A, GLIS2, MYO1C, HNRNPL, DDX54, SF3A2, FKBP4, PLXNA1, MAP7D1, SCYL1, KLC2, MAST2, CIC, ACTN4,
CLPTM1, HDLBP, PCNX3, LSM14B, LLGL1, SNRNP70, ZNF865, SEMA3F, PPDPF, TMEM184B, PTPRF, CIZ1, SART1, ZNF777, EPN1, SBF1, DAZAP1, NDST1, HNRNPAB, CAPN15, SMARCA4, RPL8, GRINA, EIF3C, NHSL3,
ANAPC2, UBALD1, MBD3, CD151, ZNF282, GOLGA2P7, CD276, ISOC2, UPF1, AGRN, UBQLN4, PTPRU, CAPNS1, ARVCF, PACSIN3, KDM5C, SENP3, PKN1, ANKRD52, RHBDF1, LRP5, LAMA5, RPS2, SREBF2, PPP1R12C,
SH3GLB2, NHERF2, GCN1, MEGF8, CHERP, SLC27A4, TNRC18, ESRRA, HSF1, RCC1L, B4GALNT4, RAI1, KLF16, ZNF629, JAG2, SEC61A1, TMEM63B, TBC1D9B, TSPAN4, CLCN7, SYDE1, SYMPK, SZRD1, DHX37, EIF3B,
SSRP1, EPS8L2, DAG1, BCL9L, NT5DC2, MYBBP1A, GNA11, CD81, VAT1, REXO1, SMARCD2, TPRN, RBM42, TTLL12, BSG, SLC39A7, MRPL12, CTXN1, OBSL1, SERPINH1, PKP3, DCTN1, CDH24, ATXN7L3, UBE2S,
RAB35, GSK3A, RING1, LAMB2, HNRNPUL1, PIEZO1, P4HB, AGAP3, DBN1, DDR1, STUB1, SORBS3, STK11, ACAP3, FASN, CAMSAP3, PKM, FLII, PKN3, DCAF15, WDR5, HCFC1, CEP131, INO80E, LEMD2,
DBNDD1, ZNF703, CUEDC1, RABL6, LMF2, GALNT2, ALYREF, RAC3, RAD23B, NUCB1, TSPAN17, LSR, RFNG, PAK4, CPTP, CACNA1H, CHTF18, HIRA, DDB1, CSNK1E, FAM171A2, INCENP, GIT1, H2AX, LRRC45

Transcription factor: ZNF205 (zinc finger protein 205)
